# pyruvate kinase complex

Organism: Escherichia coli K-12
Source: Gene Ontology annotations
Aspect: cellular component
Evidence codes: IDA direct assay

A protein complex which is capable of pyruvate kinase activity.

Genes annotated directly (2):
- pykA (pyruvate kinase 2): part of, IDA PMID:193572
- pykF (pyruvate kinase 1): part of, IDA PMID:387087

Identifier: GO:1902912
Parent terms: is a transferase complex, transferring phosphorus-containing groups
